VCAP
Homo sapiens, Harmonizome dataset CCLE Cell Line Gene CNV Profiles

Human prostate cancer cell line. (BRENDA Tissue and Enzyme Source Ontology, BTO_0003215)

Set type: cell line
Association: gene-cell line associations by copy number variation of gene across cell lines
Measurement: copy number variation by microarray

High copy number (1419):
MACROD1, TEX29, GPR143, TRMT112, LGALS12, FLRT1, TRPT1, STIP1, FERMT3, PPP1R14B, COL4A2-AS1, RNU6-53P, NAXD, KCNK4, CATSPERZ, CCDC88B, MIR1237, ATL3, PLAAT4, NUDT22, PRDX5, VEGFB, SLC22A9, PLAAT3, AFF1,
RPS6KA4, RAB20, ESRRA, RTN3, SOX1, COL4A2, DNAJC4, BAD, SLC22A12, SLC22A11, PLAAT5, PLAAT2, PLCB3, AR, GPR137, ELOVL2, ELOVL2-AS1, FKBP2, ZFTA, SPINDOC, MARK2, RCOR2, NAA40, COX8A, PRECSIT,
ANKRD10, MIR192, MIR194-2, LINC01554, GPR150, SPATA9, RFESD, GLRX, RHOBTB3, FAM81B, LINC01012, ELL2, FTLP10, TMPRSS11B, TMPRSS11BNL, GRIA1, PMVK, CKS1B, LENEP, MIR4258, PYGO2, PBXIP1, SHC1, FLAD1, ZBTB7B,
KCNN3, DCST2, LEMD2, MLN, LINC01016, UQCC2, ITPR3, MIR583, IP6K3, UGT2B15, TMPRSS11E, UGT2B28, ZNF608, ARSK, MYO16-AS1, IRS2, MYO16, PART1, CPEB4, C5orf47, NSG2, NUDT3, RPS10-NUDT3, RPS10, PACSIN1,
GRM4, SMIM29, SPDEF, HMGA1, MIR1275, ARHGEF7, SPOCK1, MIR874, KLHL3, HNRNPA0, NPY6RP, MYOT, OTUB1, ERCC8, ATG2A, PPP2R5B, GPHA2, ING1, CARS2, MAJIN, NAALADL1, SNX15, ARL2-SNX15, SAC3D1, ARL2,
BATF2, TM7SF2, MRPL49, ZNHIT2, SYVN1, FAU, CDCA5, VPS51, ZFPL1, CATSPERH, CAPN1, SPDYC, SLC22A20P, SMIM13, NEDD9, ERVFRD-1, RASGRP2, NRXN2, PF4V1, CXCL1, PF4, CXCL5, CXCL6, PPBP, CXCL8,
LOC728040, AFP, ALB, COX18, AFM, ANKRD17, RASSF6, MEN1, MAP4K2, SF1, PYGM, CDC42BPG, EHD1, DEPDC1B, BTNL9, SLC35G3, MCTP1, PKD2L2, CDC25C, FAM13B, FAM53C, GFRA3, WNT8A, REEP2, SKIC3,
ETF1, SNORD63, HSPA9, EGR1, ELOVL7, OR2V1, ZNRD2, ZNRD2-DT, FAM89B, EHBP1L1, FOSL1, OVOL1, CTSW, MAP3K11, EFEMP2, CCDC85B, FIBP, DRAP1, KCNK7, C11orf68, PCNX3, CST6, BANF1, EIF1AD, CATSPER1,
SIPA1, MIR4489, RELA, MIR4690, MUS81, CFL1, SNX32, RNASEH2C, KAT5, SLC22A10, ILRUN, ID4, MBOAT1, NLE1, RAD51D, FNDC8, TMEM132E, GAL3ST3, SF3B2, OR2V2, TMEM132E-DT, TRIM7, COL4A1, NDUFAF2, RIN1,
B3GNT1, BRMS1, SLC29A2, CD248, UNC45B, SLFN5, SLFN12, SLFN11, SLFN13, ABHD13, SLFN12L, BRD8, CDC23, KIF20A, ACTL7B, ACTL7A, MIR32, ABITRAM, CTNNAL1, PALM2AKAP2, ELP1, FRRS1L, TMEM245, EPB41L4B, AP5B1,
KLF4, SIL1, RAD23B, LRRTM2, ZNF462, CCL2, ADAMTS3, DPF2, TIGD3, SLC25A45, MALAT1, FRMD8, NEAT1, LTBP3, SCYL1, MIR612, AP3S1, POLA2, CDC42EP2, TSGA10IP, SART1, UGT2B11, INIP, ZNF830, CCT6B,
CCL7, CCL11, RFFL, RAD51L3-RFFL, CCL8, CCL13, CCL1, TEFM, MIR4733, SUSD1, RNF135, DPRXP4, ADAP2, LINC01088, LIG4, CDKAL1, E2F3, UGT2A3, SUZ12, SLFN14, PEX12, SNORD7, UGT2B7, KLC2, RAB1B,
NPAS4, MRPL11, ADGRL4, C9orf152, MIR4668, PTPN3, GNG10, DNAJC25, DNAJC25-GNG10, SHOC1, YTHDC1, NME5, TXN, TXNDC8, LINC01094, ANXA3, CTNNA1, TBC1D9B, ANKRD30BP2, NAA11, AA06, MIR193A, MIR4725, MIR365B, LIG3,
PACS1, MUSK, LPAR1, LOC401134, UTP6, ACTN3, CCDC87, CTSF, ZDHHC24, BBS1, SH3GL1P1, YIF1A, CNIH2, TMEM151A, UGCG, PAQR3, FRAS1, DMGDH, LRRC37A5P, OMG, EVI2B, GK2, LINC00989, PCAT4, SULT1E1,
CSN2, CSN1S1, HTN1, HTN3, STATH, CSN1S2AP, TNFSF13B, LRRC37B, RNF130, RASGEF1C, MIR340, GFPT2, MAPK9, UGT2B4, FLT4, SCGB3A1, CNOT6, SULT1B1, UGT2A1, UGT2A2, MIR4724, MRPL1, RAB11FIP4, SH3GL1P2, TBC1D3H,
ATAD5, CRLF3, COPRS, DPP3, PELI3, CDK5R1, AMTN, RUFY3, CSN1S2BP, PRR27, SMR3B, MUC7, FDCSP, ODAM, CABS1, OPRPN, CSN3, EVI2A, ARGFXP2, DCK, GAS2L2, MMP28, PGBDF, RASL10B, GRSF1,
AP2B1, ANTXR2, RBM4B, SPTBN2, SVEP1, UTP3, JCHAIN, ENAM, AMBN, SMR3A, OR2K2, ZNF483, SUZ12P1, BMP2K, ECPAS, SOWAHB, STBD1, MIR4450, RCE1, TOP6BL, LRFN4, DHRS11, MRM1, PIGW, PSMD11,
CNOT6L, RHOT1, TBC1D29P, LRRC37BP1, MAGEH1, MIR4536-1, USP51, CORO6, CCL23, RBM14, CCS, RBM14-RBM4, CCDC158, MOB1B, LYZL6, RDM1, CCL5, CCL16, CCL15, TAF15, CCL14, CCL15-CCL14, RBM4, ZNHIT3, LOC100289230,
CHD1, PTGR1, CCNI, SEPTIN11, CXCL13, SYT12, CCNG2, MYO19, ZNF207, MIR632, TMEM98, NF1, TM2D2, HTRA4, GNRHR, UBA6-DT, STAP1, CENPC, TMPRSS11D, PAGE3, PAGE5, MTRNR2L10, VCF2, MAPK10, TP53I13,
GIT1, ABHD15, ANKRD13B, UBA6, GC, SHROOM3, HEATR9, CCL18, EPHA5-AS1, C11orf86, LHX1, EPHA5, NUP54, SCARB2, FAM47E-STBD1, FAM47E, GGNBP2, ART3, LOC285626, RHBDL3, C17orf75, RCHY1, THAP6, LOC441025, PLEKHA2,
TMPRSS11A, TMPRSS11GP, CCL4, PGK2, CRISP3, CRISP2, RHAG, PAGE2B, PFKFB1, SNORA11, MAGED2, TRO, ITIH6, RHOD, NSRP1, MIR423, MIR3184, GOSR1, CPD, USO1, CXCL11, CXCL10, CXCL9, EFCAB5, ADAM9,
CDKL2, G3BP2, CCL3, SDAD1, NAAA, SPACA3, NPFFR2, PC, DEFB113, DEFB114, PARM1, LINC01548, EPCIP, PAXBP1-AS1, CFAP298, EPCIP-AS1, ODAPH, DEFB112, DEFB110, LINC00160, C6orf141, PAGE2, ALAS2, APEX2, GNL3L,
TRIM49C, TMIGD1, SSH2, OLIG1, OLIG2, LINC01426, CLIC6, CRISP1, DEFB133, SLC6A4, BLMH, PPEF2, MIR155, LINC00515, MIR155HG, LINC00158, ATP5PF, JAM2, GABPA, KRTAP19-2, KRTAP19-3, KRTAP19-1, KRTAP19-4, KRTAP19-5, KRTAP13-4,
KRTAP13-3, KRTAP15-1, GRIK1-AS1, KRTAP13-1, KRTAP26-1, MIR4327, KRTAP13-2, KRTAP27-1, KRTAP23-1, KRTAP24-1, KRTAP25-1, LINC00307, CLDN8, FAM86C2P, SYNJ1, UNC93B1, LINC00310, TCP10L, BTC, DONSON, IL10RB-DT, IFNAR2, PAXBP1, FAF2, RNF44,
IFNGR2, ISL2, IFNAR1, KRTAP19-8, TYRO3P, SMIM11, KCNE2, RCAN1, IDH3A, LOC91450, SH2D7, CRYZL1, CIB2, LOC645752, TECRL, NRG4, FBXO22-AS1, FBXO22, MIR4313, CIMAP1C, DNM1P35, LOC339622, ERAP2, CAST, ERAP1, SYT14P1,
SLC5A3, LOC550113, LIX1, RIOK2, C11orf24, NUDT8, LINC00649, KMT5B, ATP5PO, CLDN17, LNPEP, TSPAN3, APP, PCSK1, AATF, MIR2909, KRTAP11-1, KRTAP20-4, KRTAP21-3, KRTAP21-2, KRTAP6-3, KRTAP20-1, KRTAP21-1, KRTAP22-1, KRTAP22-2,
KRTAP6-2, KRTAP6-1, KRTAP20-3, KRTAP19-6, KRTAP19-7, KRTAP8-1, KRTAP20-2, KRTAP7-1, LINC00159, SOD1, MRAP, MIS18A, SCAF4, RUNX1-IT1, ALDH3B1, MIR4691, NDUFS8, TCIRG1, C17orf78, MRPS6, SON, GART, CRYBA1, ADAMTS1, LINC00113,
ADAMTS5, MIR4759, CDHR2, TMEM50B, EVA1C, SNORA80A, URB1-DT, URB1, LINC00161, NBN, KCNE1, TBC1D2B, LINC00314, MIR4523, SSH3, ANKRD13D, GRK2, POLE3, ALAD, HDHD3, DNAJC28, ACSBG1, SNCB, MIR4281, EIF4E1B,
BSPRY, RGS3, C9orf43, TSPAN17, HEPH, RNF145, PRPF4, RNF183, LOC253044, TMEM266, LINGO1, WDR31, TBX10, LINC00597, HYKK, CHRNA5, IREB2, PSMA4, PSTPIP1, ETFA, MIR802, MRPL39, ITSN1, DNAJA4, SKIC8,
CHKA, ACY3, CARNS1, ALDH3B2, PPP1CA, TBC1D10C, HEMK2, NUFIP2, POLD4, TACC1, EDA2R, HK3, CRABP1, BAK1, LINC00336, GGNBP1, CHRNA3, CHRNB4, ZBTB9, PHF1, CUTA, MIR5004, KDM2A, SYNGAP1, GPRIN1,
LINC00189, BACH1, USP16, CCT8, MAP3K7CL, LTN1, RWDD2B, WDR4, MYO18A, TAOK1, LINC00317, RUNX1, MIR223, SNX33, CSPG4, DOC2GP, NEIL1, MIR631, MAN2C1, GOLGA6D, GOLGA6C, COMMD4, PRMT2IP, LINC00847, HEIH,
ST20-AS1, ZFP62, MTHFS, ST20-MTHFS, ST20, MGAT1, RCN2, GRIK1-AS2, GOLGA6A, GPR152, RPS6KB2, PTPRCAP, CORO1B, CYYR1, CTSH, MORF4L1, ACACA, ADAMTS7, MIR184, MINAR1, TMED3, KDM3B, LINC03042, UIMC1, GRIK1,
RIPK4, TMPRSS15, LINC00112, LINC00479, LINC00111, OR2Y1, DUSP14, TADA2A, RAD9A, CLCF1, LOC100130987, LINC00323, DSCAM-IT1, MIR4760, DSCAM-AS1, FAM3B, MX1, MX2, BACE2, PLAC4, MIR3197, CBS, U2AF1, TIAM1, PKNOX1,
LINC00308, KIFC1, D21S2088E, LINC03147, PDE9A, UNC5A, C21orf91, CDK2AP2, CABP2, AIP, PITPNM1, NDUFV1, GSTP1, NDUFV3, PIPOX, C21orf91-OT1, LINC00320, VSIG4, IMP3, UBE2Q2, CBR1, SETD4, BCL2A1, HMG20A, LINC00927,
RASGRF1, DNMT3L, ICOSLG, LOC283731, TMEM134, CABP4, PFKL, AIRE, CFAP410, ANKRD34C, DDX52, UBL7-DT, UBL7, LOC646938, PPCDC, SCAMP5, ISLR2, ISLR, STRA6, CRYAA, PRDM15, ZNF295-AS1, ZBTB21, SYNRG, VPS26C,
DSCR9, MIRLET7C, MIR99A, GUF1, GNPDA2, YIPF7, KRTAP10-3, KRTAP10-2, KRTAP10-1, TSPEAR-AS2, KRTAP10-5, KRTAP10-4, ABCG1, TFF3, KRTAP10-7, DMP1, DSPP, SIN3A, SNUPN, IL10RB, SNORD4B, SNORD4A, TLCD1, SNORD42B, SNORD42A,
RPL23A, RAB34, MIR4732, MIR451B, MIR451A, MIR144, RIPPLY3, PIGP, WDR46, DAXX, PFDN6, B3GALT4, RGL2, RPS18, ZBTB22, TAPBP, SEZ6, CHODL, PTPN9, DYRK1A, LETM2, NSD3, TFF2, PCP4, UMODL1-AS1,
ASIC2, TMPRSS11F, UGT2B17, RSPH1, TFF1, TMPRSS3, UBASH3A, SEMA7A, LOC729739, CYP11A1, COL11A2, RXRB, MIR219A1, HSD17B8, HCG25, VPS52, SLC39A7, RING1, SSR4P1, EDC3, CLK3, CBR3, PICSAR, LINC00163, UBE2G2,
SUMO3, PTTG1IP, IL16, ARID3B, SCAMP2, HCN4, FAM219B, MPI, COX5A, RPP25, MIR5705, DIP2A-IT1, CCDC33, KRTAP10-8, KRTAP12-1, KRTAP12-3, KRTAP12-2, KRTAP12-4, KRTAP10-9, KRTAP10-11, KRTAP10-12, IBSP, CXCL3, PPBPP2, LOC729911,
TRPM2, LRRC3, LRRC3-DT, KRTAP10-6, SIM2, RRP1, LOC284837, CSTB, PDXK, DHRS13, FLOT2, ERAL1, PROCA1, TRAF4, NEK8, SOCS7, PHF12, STARD5, TMC3, CHAF1B, LINC00319, KCNJ6, MYO1D, ZFAND6, FAH,
FAM222B, LINC01549, IGSF5, MORC3, LINC00313, TLNRD1, MESD, MIR4514, CFAP161, SLC37A1, PEAK1, DSCAM, NEO1, C4orf36, HNF1B, CBR3-AS1, HSD17B13, B3GALT5, CYP1A1, LINC01547, SLX9, ITGB2, ITGB2-AS1, CYP1A2, LMAN1L,
ULK3, CPLX3, MIR4513, CSK, C21orf58, PCNT, YBEY, HLCS, C2CD2, CLDN14, SPARCL1, HSD17B11, NUDT9, PWP2, GATD3, ARNT2, MIR125B2, SUPT6H, SDF2, RRP1B, REC114, NPTN, GPR179, MRPL45, INSYN1,
CD276, TBC1D21, BTNL8, LOC100506746, LINC00114, SLC13A2, MIR630, ABHD17C, ETS2, CXADR, ADARB1, BTG3, ADPGK-AS1, HIGD2B, MIR549A, ARIH1, KCNJ15, STOML1, KLHL8, DOP1B, LOC440434, LCA5L, SH3BGR, LOXL1-AS1, LOXL1,
MCM3AP-AS1, LSS, MCM3AP, KRTAP10-10, AGPAT3, TRAPPC10, PDE4D, DSCR10, BLTP2, SPAG5-AS1, SPAG5, RSKR, ALDOC, POFUT2, LOC642852, GOLGA6B, LOC100129027, COL18A1-AS2, COL18A1-AS1, PRMT2, PAPSS1, GET1, ADPGK, BBS4, SPATC1L,
FTCD, MAST4, KCTD8, PSMG1, PTPN13, BRWD1-AS1, DSCR4, COL6A1, SGMS2, PIGS, UNC119, FOXN1, DSCR8, ARHGAP23, SLC4A4, TTC3, CEMIP, SAXO2, MEX3B, MEPE, HMGN1, SLC10A6, MIR99AHG, B3GALT5-AS1, BRWD1,
LOC100133286, S100B, PCBP3, LEF1-AS1, CYP2U1, HADH, EFL1, LIPI, COL6A2, BTNL3, HSP90AB3P, MEGF10, NCAM2, NRIP1, MIR4638, TRIM41, SNORD96A, SNORD95, ANKRD20A11P, RACK1, ZNF577, INSYN2B, HSPA13, FAT1, HUNK,
DNM1P41, ABCG2, AGBL1-AS1, CPEB1, LOC283692, LOC338963, AP3B2, LOC283693, WHAMM, FSD2, SCARNA15, PKD2, YWHAEP7, DIP2A, SPP1, SAMSN1, SAMSN1-AS1, LOC388813, LEF1, ZNF613, ABCC13, TRIM52, GOLGA6L4, MIR4515, SLC22A24,
TM6SF1, LOC440300, GOLGA2P7, HERC5, HERC6, PYURF, PIGY, PPM1K, HSDL2, TSPEAR, ITIH1, GLT8D1, SNORD19, SNORD69, NEK4, GNL3, SNORD19B, SPCS1, GRM2, TEX264, IQCF6, IQCF4P, IQCF3, ZNF649, DOCK2,
LINC00696, DUSP7, RBM11, IQCF5, IQCF1, IQCF2, C15orf40, RAMAC, BTBD1, ACTR8, SELENOK, DCAF1, CPNE4, CHDH, LINC00052, MIR4787, RBM15B, MANF, KIAA1958, MIR135A1, GLYCTK, STIMATE-MUSTN1, STIMATE, MUSTN1, ITIH3,
ZFP37, ITIH4, ZNF841, ZNF614, RFT1, BAP1, RAD54L2, ADAM32, ZNF350, ACY1, RPL29, GPR62, RRP9, PCBP4, ABHD14A, PARP3, ABHD14B, POC1A, ABHD14A-ACY1, FAM13A-AS1, PML, GOLGA6L5P, HERC3, NAP1L5, IL17RB,
C3orf18, HEMK1, CISH, MAPKAPK3, PRKCD, GPRIN3, MIRLET7G, WDR82, TIGD2, CACNA2D3-AS1, LRTM1, ZMYND10, NPRL2, CYB561D2, TMEM115, PLAC8, COPS4, BNC1, HDGFL3, DNAH1, SLC22A25, SPATA12, PHF7, NISCH, SEMA3G,
TNNC1, SH3GL3, PBRM1, ALAS1, TWF2, TLR9, COQ2, UBE2Q2P16, HPSE, CWF19L2, GPAT3, SLC46A2, FAM13A, NICN1, MIR9-3, AMT, TCTA, MIR9-3HG, LINC00928, RHCG, UMODL1, MRPS11, MRPL46, WNT5A, NAA80,
HYAL3, IFRD2, APEH, MST1, HYAL1, PPM1M, TUSC2, HYAL2, ESRG, USP19, QARS, DALRD3, WDR6, MIR425, NDUFAF3, MIR191, IMPDH2, DAG1, P4HTM, QRICH1, CCDC66, TASOR, PDE12, HESX1, CACNA2D2,
ZNF432, ASB14, ARHGEF3-AS1, CACNA1D, IL17RD, MIR548AP, STAB1, NMB, LINC00933, WDR73, PEX11A, PLIN1, DENND6A, CDHR4, ARF4, RNF123, AMIGO3, GMPPB, MST1R, MON1A, INKA1, MIR5193, IP6K1, THAP9-AS1, HELQ,
MRPS18C, ABRAXAS1, LIN54, PTH1R, MYL3, NRADDP, CCDC12, SEC31A, USP4, ZNF615, RBM5-AS1, PTBP3, HOMER2, SCD5, MIR575, RLBP1, ABHD2, LINC00575, FANCI, POLG, DET1, SCAP, MESP1, MESP2, WDR93,
MIR5094, ANPEP, ARPIN, ARPIN-AP3S2, AP3S2, MIR4642, ZSCAN2, SCAND2P, C3orf62, MIR4271, CCDC71, LAMB2, LAMB2P1, KLHDC8B, CIMIP7, RASSF1, BSN-DT, BSN, TKT, RBM6, MIR1179, MIR3529, MIR7-2, AEN, ISG20,
ARIH2, ENOPH1, HNRNPDL, HCG9, CHRNB2, SV2B, THAP9, ADAR, TICRR, LSMEM2, GNAI2, SEMA3B, VPS33B, RHOA, HNRNPD, APPL1, NT5DC2, UQCC5

Low copy number (1578):
KDM1B GJC2 H2BC26 MCF2L-AS1 FOXF1 SLC22A31 FANCA CA5A USP10 ZNF276 PABPN1L CRISPLD2 EPGN VPS9D1-AS1 DSP CENPBD1P CHMP1A SSR1 CDH15 CLMB SPINK9 ZFPM1 LINC00552 GRK1 GRTP1
SPIRE2 CDT1 ACSF3 F10 IBA57 EREG MIR1910 FENDRR KIAA0513 JMJD4 DEK SPATA33 CYBA SCARNA27 LINC00917 MTHFSD PIP5K1P1 VPS9D1 TRAPPC2L SNRNP48 H2AC25 APRT H3-4 LAMP1 CD83
BNIP3L LOC400558 UPF3A WNT9A IL17C AREG DEF8 SNAI3 C1orf35 BLOC1S5 EEF1E1-BLOC1S5 MIR3620 BMP6 CDK10 SLC35B3 TPMT GAS6-DT F7 EEF1E1 CXCL2 SWINGN SIRT5 TUBB3 NOL7 DCUN1D2
AHI1-DT MRPL55 HULC TERC DPEP1 ZDHHC7 MIR5189 ZNF469 WNT3A SNAI3-AS1 TRIM11 TRIM17 TXNDC5 COQ8A ZNF847P CUL4A MVD CD96 FOXL1 DNAJC3 GUK1 CDC16 MAP1LC3B ARF1 SNAP47
NHLRC1 GSE1 ZNF778 RANBP9 MC1R TCF25 CIBAR2 GINS2 RNF182 MYB TBC1D7 ATP4B MCUR1 SPATA2L PPP2R2A FOXC2 FLJ30679 PROZ MIR5008 LOC146513 MIR4666A LOC100130093 TUBGCP3 RASA3 RIBC2
WNT7B SMC1B MIR4762 ADPRHL1 PRR34-AS1 PRR34 LINC00899 MIRLET7A3 MIR3619 LOC730668 LY86 MIRLET7B MIR4763 SPACA7 SHISA9 MIR548A1 GALNS BORA DIS3 MZT1 PIBF1 KLF5 PRSS38 CBFA2T3 LOC400548
PMP22 MIRLET7BHG KLHDC4 IRF4 HUS1B PCID2 MIR4639 HS6ST3 RBM24 AHI1 LINC00311 NUP153 CAGE1 AFG3L1P EDN1 ZC3H18 EBF2 TFAP2A RREB1 MIR5689 SNORD68 ZNF678 MYLIP SLC7A5 JPH3
MIR5093 URAHP RIOK1 DBNDD1 DZIP1 UGGT2 TFAP2A-AS1 GAS6-AS1 GAS8-AS1 RNF166 LOC100287036 CHAMP1 LINC00518 CAMK4 LINC00304 TMEM14C TMEM14B C16orf95 CPNE7 MAK DRC4 GAS6 ATP11AUN LOC100130357 PAK1IP1
THOC2 LOC727710 PRDM7 TMEM170B RNF144B KIF13A BEX5 RAB40A NXF4 GPRASP2 TCEAL3 TCEAL1 TCEAL6 TCEAL4 HIVEP1 IL13RA1 ZCCHC12 SLC25A5-AS1 LONRF3 PGRMC1 SLC25A5 MIR1277 SNORA35 MIR1912 MIR1911
MIR1298 MIR448 MIR764 MIR1264 IL13RA2 CT83 LUZP4 SLC6A14 AGTR2 SEPTIN7 LINC00348 ATXN8OS DACH1 ATXN10 LOC100506207 MTHFD2L COX4I1 CCDC186 ARMCX5 GPRASP1 ARMCX5-GPRASP2 EMC8 FAM228A GMPR LY86-AS1
FOXF2 FOXQ1 TMEM255B LINC00630 PSMD10 RAB40AL MIR548F3 NOX1 FAM8A1 SPG7 F13A1 TMSB15A CSTF2 TNMD DTNBP1 C6orf52 GFOD1 SRPX2 XKRX GPRASP3 SLC9D1 CAPN6 RADX TMEM31 RIPPLY1
TAF7L DNAAF6 RPL36A-HNRNPH2 TRMT2B ARMCX6 ARMCX4 ARMCX3 ARMCX2 ARMCX1 ALG13 HNRNPH2 CENPI PRPS1 TRPC5OS TIMM8A TMEM35A TBC1D8B MORF4L2-AS1 BTK ZMAT1 RPL36A PWWP3B GLA MORF4L2 RBM41
SOWAHD RPL39 SNORA69 TMEM255A UPF3B ZBTB33 RHOXF1 RNF113A NKAP NKAPP1 MCF2L MIR4329 OBSCN LINC00550 GCM2 CDH6 BANP TCF7L2 EXOC2 SH2D1A ZCCHC14 PCDH19 LOC643486 XIAP SYTL4
FBLN1 SYCP2L SNORD96B BEX4 BEX2 BEX3 DCX RTL9 AMMECR1 TCEAL9 RNF128 SERTM2 TCEAL2 TCEAL7 TCEAL5 TCEAL8 KCNE5 TSC22D3 NXT2 ESX1 TEX13B COL4A6 COL4A5 CRIPTO3 VSIG1
CT47A7 CT47A4 CT47A3 CT47A2 CT47A1 CT47A9 CT47A8 GLUD2 CT47B1 CT47A6 CT47A5 CT47A12 CT47A11 CT47A10 STEEP1 LAMP2 UBE2A NDUFA1 ATP1B4 MIR766 CUL4B KLHL13 PLS3 PHACTR1 AMOT
GCNT2 ATPSCKMT RPL13 LOC100129520 CAP2 ADTRP TSPAN6 BEX1 ZCCHC18 LOC286437 SLC25A53 MORC4 TMSB15B NXF5 FAM199X PLP1 DRP2 IRS4 H2BW2 CLDN2 TRPC5 MCTS1 C1GALT1C1 AKAP14 SEPTIN6
NKRF KIAA1210 WDR44 RBMXL3 BLOC1S5-TXNDC5 CTF1 FBXL19-AS1 BCL7C MIR762 HSD3B7 STX1B MIR4519 ORAI3 FBXL19 SETD1A STX4 APPL2 NOPCHAP1 C12orf75 CLUHP3 TTLL5 LRMDA DCAF12L2 RAB9B UBL4A
NUP62CL ATG4A GLRA4 GUCY2F ACSL4 TRIM64B DOCK11 SLC25A43 ZNF646 ZNF668 AHSP YBX3P1 ZNF843 COX6A2 PYDC1 ATP11A CKAP4 TFAP2D ARL13A NRK NXF3 CHRDL1 MIR3978 LHFPL1 IL17F
IL17A MIR206 MIR133B MCM3 EFHC1 PAQR8 GSTA7P LOC730101 PRSS53 VKORC1 ITGAD ITGAX WASHC4 SLC41A2 ZNF629 ARMC5 TGFB1I1 SLC5A2 PYCARD ZNF764 TRIM72 DCTPP1 ZNF771 ALDH1L2 NUAK1
FUS TFAP2B CDC42BPA SEPHS2 MIR4518 ZNF747 TMEM164 LOC100272216 BCKDK GTF2H2C GTF2H2C_2 ATXN1 KLHL1 ITGAM TBC1D10B SEPTIN1 MYL11 ZNF48 LOC730183 SNORA30 FBRS SRCAP LOC100862671 PRSS8 PRSS36
KAT8 ZNF785 ZNF688 ZNF689 RUSF1 LOC613037 GDPD3 MAPK3 ZNF267 FBXO31 CD2BP2 SESTD1 AGBL2 FNBP4 GUSBP3 JARID2 ZNF768 ITGAL MIR4722 MID2 TEX13A PAK3 SERPINA7 HTR2C CORO1A
TRAM2 TLCD3B FIMP1 ALDOA YPEL3 TBX6 PPP4C PHKG2 RNF40 CFAP119 KRABD5 MTCH2 PTPMT1 KBTBD4 FAM180B NDUFS3 C1QTNF4 CLDN10-AS1 SMG1P5 CLDN10 ENPP4 ENPP5 PLA2G7 ANKRD66 SLC25A27
TDRD6 C16orf54 KIF22 MAZ PRRT2 ZG16 CDIPTOSP CDIPT PAGR1 MVP SEZ6L2 ASPHD1 KCTD13 TMEM219 IRX1 NUP160 CTU2 IRF8 POU4F3 TMEM14A CD19 NFATC2IP MIR4517 RABEP2 SPNS1
LAT SH2B1 LOC100289092 ATP2A1 ATXN2L TUFM MIR4721 CSTPP1 PRR14 CLEC19A QPRT ZBED8 SLU7 MIR3142 PTTG1 C1QTNF2 MIR146A ADRA1B FABP6 PDILT KLF12 TMC7 ITPRIPL2 COQ7 CCP110
GDE1 VPS35L TMC5 TBX3 LYRM1 ADGRF5 SPN CLSTN2 MEP1A LINC01019 UMOD STAG2 XRCC6P5 CELF1 NR1H3 ACP2 RAPSN PSMC3 ANKS4B ZP2 LDAF1 ABCA15P CRYM MYBPC3 MADD
TCERG1 GPR151 LARS1 RBM27 MSRA ARL6IP1 RRN3P2 PLEKHG7 CLLU1-AS1 CLLU1 DDB2 PACSIN3 ARFGAP2 HIRIP3 SYT17 ATF7IP2 HAPSTR1 DCUN1D3 LOC81691 ACSM3 THUMPD1 ERI2 CCNJL TTC1 PPP2R2B-IT1
IRX2-DT ADGRF4 PKHD1 SMG1 BCAR4 CEP20 RSL1D1 MOSMO UQCRC2 VWA3A ADGRF1 C16orf82 RRN3P1 SNORD67 MIR5582 SLC7A5P1 CYP39A1 OPN5 ADGRF2P HSP90AB4P GP2 LOC285768 TSR2 OPHN1 FGD1
LRCH2 MIR4718 SLC39A13 WNK3 FAM120C RPS15A LOC554206 PIP4K2B CWC25 SNORA21 SPMAP1 MIR4727 PSMB3 MIR4726 MIR4734 PCGF2 MLLT6 CISD3 COG7 ACOT11 MRPL42 SOCS2-AS1 SOCS2 NUBP1 TVP23A
DEXI FOXB1 EMP2 RPS23 KNOP1 LRP4-AS1 ACSM1 GCNT3 GRXCR2 DNAH3 PWWP2A IRX2 IL21R-AS1 TNFRSF17 CYS1 KLF11 ZC3H7A GSPT1 PDZD9 IL27 CLN3 APOBR NUPR1 SBK1 CREB3L1
CHRM4 DGKZ MIR4688 MDK FAM81A MIR3180-4 FLJ21408 TNFRSF21 CDH23 PIEZO1 LITAF HS3ST2 SLTM LCMT1-AS2 ZKSCAN2 RIBC1 MIRLET7F2 MIR98 HSD17B10 HUWE1 SMC1A LOC285627 RPL23 SGF29 SULT1A2
FBXL20 EARS2 GGA2 ERCC4 CHP2 NUDT4 ACSM5 RRN3 TMEM186 MIR4322 EIF3G DNMT1 S1PR2 ATP6AP1L SNORD105 SNORD105B P2RY11 METTL22 TMEM114 SHFL GPRC5B SCNN1G TNP2 PRM1 PRM3
PRM2 SOCS1 CKAP5 ZNF408 BNIP2 PRELID2 MIR193B MIR365A BFAR ODC1 SNORA80B MIR4261 RRM2 GRHL1 TPTE2P3 IL12B MIR3160-1 MIR3160-2 IGSF6 ANKRD11 XPO6 MINDY2 RBBP6 ABCC4 MIR548AN
RPA4 MIR2116 CCNB2 AQP8 LCMT1 SSX3 TSPYL2 MIR484 GPR173 UBFD1 PLAC8L1 KDM8 COL26A1 BTG1 DOC2A INO80E UBE2N CIITA SCARNA18 MIR3977 PTCHD4 TNRC6A TEKT5 RDH8 CDR2
RMI2 SLC5A11 GTF2A2 F2 ARHGAP1 ATP6V1C2 MPV17L ACSM2A MRTFB LRP4 EEF2K NSMCE1 GSTA2 RTL4 PLA2G10 LDHAL6B RNF111 SLC38A5 FTSJ1 EBP PORCN MAGED1 SSX7 GSPT2 SPANXN5
XAGE5 SSX8P XAGE3 SCNN1B KDM5C MARF1 TIMM29 YIPF2 NDUFAB1 TMEM205 PLPPR2 RAB3D ANGPTL8 TMED1 MIR199A1 ERN2 ARHGAP17 TMEM167A MIR1181 CPPED1 CDC37 TYK2 PPAN-P2RY11 PPAN C3P1
POLR3E CACNG3 METTL9 CLEC16A ATG13 RRN3P3 DDX11L10 IL21R PDE4A HAP1 USP31 GTF3C1 NPIPB5 SMG1P1 TXNDC11 SH3RF2 ACSM2B PMM2 ZNF414 TAOK2 USP7 PRAM1 ADAMTS10 ADAM10 FKBP10
JUP P3H4 ODAD4 CDKN2D KRI1 ATG4D MIR1238 MOB2 S1PR5 PALB2 MLST8 MIR4717 SNORD60 MIR3677 MIR3180-5 MIR940 BRICD5 RAB26 RNPS1 DNASE1L2 E4F1 MIR4516 ECI1 PGP GAGE5
GAGE4 GAGE13 GAGE8 FOXP3 PPP1R3F GAGE7 GAGE12I GAGE12J GAGE12F GAGE2D GAGE2E GAGE2A GAGE2B GAGE2C GAGE12C GAGE1 GAGE6 WDR13 CCDC22 TBC1D25 GAGE12H GAGE12B GAGE12D GAGE12E GAGE12G
RBM3 CACNA1F IQSEC2 MIR638 RPL26L1 LOC100268168 NT5C3B KLHL10 KLHL11 DUSP1 LOC652276 FLJ42627 CCDC159 KANK2 C19orf38 CARM1 PLK1 DCTN5 LASP1 LOC442497 FOXL3-OT1 LOC643339 MBD3L1 OR7G3 OR7G1
MUC16 OR1M1 OR7G2 EEA1 ZNF879 ZNF354C RPS28 NDUFA7 ZNF558 MRPL4 OR2Z1 ACTL9 ZGLP1 FDX2 ICAM1 RAVER1 COL5A3 ANGPTL6 ZNF454 FBXL12 ZNF846 OR7E24 ZNF699 ZNF559 ZNF177
ZNF559-ZNF177 OR7D4 ZNF812P ZNF561 ZNF561-AS1 ZNF562 ZNF266 UBL5 OR7D2 PIN1 ZNF426 HARBI1 AMBRA1 SNORA64 SNHG9 SNORA10 SNORA78 RPS2 ZNF598 NPW SYNGR3 RNF151 CD320 MSRB1 RPL3L
NDUFB10 PARN SNN AP1M2 GUSBP15 QTRT1 SLC44A2 MARCHF2 RCAN2 RAB11B MIR4999 ANGPTL4 RAB11B-AS1 HNRNPM NKIRAS2 DNAJC7 CNP ZNF385C GHDC CERS4 DUSP22 TRAF7 ABCA3 CASKIN1 PKD1
MIR1225 MIR502 SYP GPKOW WDR45 MIR188 MIR501 MIR532 MIR362 PLP2 PQBP1 CCNB3 PRICKLE3 TIMM17B ERAS PIM2 SLC35A2 PCSK1N GATA1 MAGIX MIR500A MIR500B MIR660 GLOD5 WAS
SUV39H1 ERVK13-1 MIR3178 NTN3 ATP6V0C AMDHD2 TEDC2 CEMP1 TBC1D24 ABCA17P CCNF KCTD5 ACLY PDPK1 SNORA74B TSPAN16 SPC24 MIR4748 DOCK6 CREBRF FBXO38 HTR4 LINC01619 NHERF2 NTHL1
IQCK OTP ICAM5 ICAM4 ZNF121 FAHD1 MEIOB ZNF560 GFER XRCC4 ANXA2 HS3ST6 AACSP1 YWHAQ ILF3-DT TBL3 NOXO1 MIR3177 MIR3912 BNIP1 KANK3 DNAJA3 MYO1F HSPB9 KAT2A
DHX58 TENM1 HCRT KCNH4 STAT5B RAB5C TSC2 PRSS27 SRRM2-AS1 PRAF2 HDAC6 DGKK AKAP4 TFE3 CCDC120 GRIPAP1 KCND1 OTUD5 NUDT11 BMP15 ERGIC1 DNM2 SULT1A1 HNRNPAB PHYKPL
ABAT HAPLN1 CLK4 ZNF354A ZNF354B ZFP2 WDR41 HAGH LINC00254 OLFM2 ICAM3 FAM20C IGFALS SPSB3 NUBP2 HPCAL1 USP27X-DT USP27X RARS1 FBLL1 MIR103A1 MIR103B1 PANK3 NTAN1 FAM151B
MTRNR2L2 DHFR NPM1 JPT2 VASN HMOX2 FGF18 DNAAF8 SMIM22 SEPTIN12 ZNF500 NMRAL1 UBN1 HSD17B1 NAGLU CNTNAP1 PLEKHH3 CCR10 TUBG2 PSMC3IP COASY MLX TUBG1 EZH1 ST8SIA4
CAVIN1 PHF21A PRSS21 PRSS33 SRRM2 PRSS41 ELOB ZG16B PRSS30P FLYWCH2 PRSS22 PAGE1 NUDT10 PAGE4 PHF8 ATP6V0E1 C5orf46 SPINK6 SPINK7 SPINK14 SPDL1 CD2AP GRM6 NAGPA-AS1 NAGPA
C16orf89 ADAMTS2 TBCA ABCC6P2 CLEC4G SCAMP1 NBPF22P CD209 CLEC4GP1 MIR9-2 MIR9-2HG GTF2H2B SMA4 SERF1A SERF1B NEURL1B ANKRD34B ILF3 TLX3 LOC644936 BTF3 UTP15 ANKRA2 SPZ1 CORO7
CDIP1 C16orf96 NUDT16L1 ROGDI ANKS3 MIR218-2 MIR5010 RETREG3 SCGB3A2 STAT3 TFDP1 GLIS2 PAM16 FOXD1 TMEM174 TNFRSF12A HCFC1R1 CLDN9 CLDN6 MMP25 LOC100128770 BICDL2 THOC6 PAQR4 PKMYT1
KREMEN2 FLYWCH1 GREP1 SREK1IP1 SHISAL2B ZSCAN10 SMN2 SMN1 ALG1 EEF2KMT EDIL3 SEC14L5 HMGCR FCER2 NOL10 TRAPPC5 MCEMP1 POLK SNX29P2 POC5 MIR3660 NDE1 EME2 MRPS34 NME3
BMERB1 KATNIP SNORD138 COX7C LOC100133050 RETN PCP2 PET100 STXBP2 CLEC4M XAB2 UNKL TSR3 CCDC154 GNPTG UQCC4 BAIAP3 RNA5SP411 ZFYVE16 MGRN1 UBALD1 CORO7-PAM16 TMEM171 MIR4804 MSH3
IL4R F2RL2 PMCHL2 ATP6V0A1 THBS4 RGS7BP SOX8 STAT5A LOC100507501 TFAP4 MIR4803 IL32 LOC100128573 CARTPT ABCC6 TSLP MYH11 C1QTNF8 STARD4 EVI5L FLJ22184 LYPLA2P2 CETN3 LHFPL2 RASGRF2
FAM174A CCL25 CAMSAP3 CLCN7 UBE2I TMEM204 LINC02167 ABCC1 LMF1 FBXL16 CCDC78 CIAO3 METRN HAGHL ANTKMT SPINK1 ZNF213 ZNF205-AS1 ZNF205 TNPO1 MTX3 ARL17A SAXO5 ZNF358 MAP1B
MBD3L2 MBD3L3 MBD3L4 MBD3L5 PTCD2 MRPS27 ZNF557 NSFP1 JAK1 MIR585 OR1F2P ZNF200 OR1F1 TIGD7 ZNF263 ZNF75A LINC00921 SSTR5-AS1 SSTR5 CMYA5 LOC100289673 TENT2 GRIN2A DRD1 SFXN1
POLR3G MBLAC2 CTXN1 TIMM44 MAPK8IP3 JMY CRAMP1 CARHSP1 PRR25 GNG13 GLYR1 WDR24 MCCC2 FCHO2 WFIKKN1 METTL26 MCRIP2 CRADD ARHGEF18 FLJ25758 CCNH MCOLN1 PEX11G ZNF317 MYO1E
SPINK5 PLXNC1 MEFV JAKMIP2 OR2C1 MTRNR2L4 ZNF174 ZSCAN32 IFT38 C16orf90 RANBP17 MEF2C F2R NCRUPAR ZNRF4 ELAVL1 PPL NREP LOC606724 SLX1A-SULT1A3 SLX1A SLX1B LOC388242 BOLA2 LOC613038
SULT1A4 SULT1A3 BOLA2B SLX1B-SULT1A4 LYSMD3 LRRC8E SNAPC2 TGFBR3L TMEM132D NOMO2 FBN3 TPSB2 TPSAB1 PTX4 LOC100130700 SSBP2 WWC1 NDUFA11 RHBDL1 LIPC JMJD8 STUB1 NRTN ACSBG2 INSR
PRR22 EBF1 TMEM161B CATSPERD ALKBH7 CLPP PSPN SPI1 WDR36 MICOS13 JAKMIP2-AS1 SLX4 NLRC3 RPL36 HSD11B1L LONP1 NAA60 ZNF597 NR2C2AP RFXANK HAPLN4 NCAN TM6SF2 AP3B1 TMEM161A
HS3ST4 VMAC CAPS GRM5 SMG1P2 BDP1 MEF2B SRL TPSD1 LOC146481 LOC283914 CRSP8P MIR662 WDR90 RHOT2 ACER1 SPINK13 MLLT1 DUS3L GTF2F1 MIR3940 KHSRP ADCY9 PGGT1B TRIM36
ADGRE4P SAFB2 SH2D3A GPR108 TRIP10 BORCS8 BORCS8-MEF2B HOMER1 DECR2 ARMC6 LOC100128568 RANBP3 TNFSF14 ZNF366 MAP2K7 CERT1 SNORA84 MIR3651 LINC00475 NOL8 CLCN5 TUBB4A TELO2 SLCO4C1 DENND1C
CRB3 PRKCB CHTF18 MSLN CLEC18C SLC25A23 SLC25A41 RFX2 RASA1 NHLRC4 PIGQ PNPLA6 TINCR NDUFA13 YJEFN3 CILP2 TSSK6 DPYSL3 OGN F2RL1 SUGP1 VAV1 C3 DDX19B SLC25A42
UBE2MP1 MAN2A1 CD70
